Transcription factor: ZNF740 (zinc finger protein 740)
Species: Homo sapiens
Database: ChEA3 tissue library, muscle
Content: genes co-expressed with the factor in samples of this tissue

Co-expressed genes (300):
KHNYN, SETDB1, MAML1, EEF2, BRD1, PHF8, GIGYF1, MED12, SLC35E2B, SNRNP200, TCF20, ACIN1, PRRC2B, WDR82, ZNF687, SMARCD1, PLCG1, EEF1G, MSL1, SP1, INTS3, DVL2, ASXL1, POLDIP3, BAZ2A,
HNRNPUL1, PRPF8, KDM3B, ZBTB34, SART3, CREBZF, NUCKS1, ZBTB12, KDM2B, DIDO1, ZNF496, IFT140, DDX17, RPL7A, YY1, NCAPD2, CABIN1, RBBP4, PRRC2A, NUMA1, GTF2I, PATZ1, NUP205, SHPK, ZNF516,
MTMR4, EIF4H, CNOT1, MTA1, ZNF862, RECQL5, TRRAP, ZNF783, SIN3A, TTC28, PBX2, LDB1, EHMT2, ILF3, DENND11, RP11-22B23.1, GRID2IP, LRIG3, ARHGAP19, RPL4, ZNF282, KDM4A, TUBGCP6, POLE, KHSRP,
MSH6, ZC3H4, SBF1, HNRNPA1, CDCA7, CRAMP1, EPHB4, DNM1, AGBL5, NUP160, SCAP, UNK, SALL2, KDM1A, CASC3, CUL7, HNRNPL, GOLGA2P7, XPO7, PLD2, LLGL1, NONO, NSD2, MCM7, NHSL3,
SERBP1, TNPO2, NYNRIN, BAZ1B, ARAP1, NUP133, MCM2, HNRNPH1, UPF1, WNT3A, MECP2, DNMT3A, SETD1A, PI4KB, CBX2, ATXN1L, UBA2, GPRASP2, LMNB1, SF3B3, MOV10, BCORL1, KCNK5, XPO1, BCL9,
CTBP1, ADD1, ADNP, MDC1, SMARCC2, DDX12P, BTBD2, TAOK2, BAHCC1, E2F6P4, AMBRA1, DDX11, SGSM2, SF3A2, SF3A1, HEY1, TOMM20, AXIN2, NELFA, COPG2, RAD21, SP9, ZNF609, CDAN1, ZNF512B,
DENND2A, UBXN7, CAD, KHDRBS1, SRSF4, RPL18, PALD1, POGK, UNC119B, HCFC1, RASGEF1C, ISL2, CPSF7, RRP1B, ZNF521, SP3, OXER1, NUDT21, WDR27, RNF40, PKN3, FBL, CDK5RAP3, CPSF6, CDC7,
CRTC1, DHX30, PTPRS, ZNF74, HNRNPA3, ARHGEF11, NISCH, CLK2, HMG20A, BTBD3, DDX42, USP22, VHL, NOTCH1, CRKL, SETD5, CNOT3, RPL5, GTF3C1, EIF4B, ZIC5, CUL9, ARRB2, SMO, TBC1D16,
GTF3C4, UBTF, IP6K1, NINL, WASH5P, PAN2, TMPO, RPS2, HP1BP3, WDR6, CDC25A, NEMP1, PHF2, AARS2, PRR12, RCC2, DGCR2, FAM168B, HMX1, GEMIN4, FZR1, CKAP5, AFDN, FBXL19, SRSF1,
MIB1, SEMA6A, PIAS4, P2RX2, CAMKV, CTDSP2, ZKSCAN8, TNRC18, SFSWAP, PFAS, TCOF1, TOP3B, ANKS6, TICRR, TTLL4, ZNF318, COLEC12, IPO9, CMTR1, TBCD, NFRKB, RALGDS, SMARCD2, LENG8, TRIM28,
CDT1, H1-0, RRM2P3, SEPTIN3, MIEF1, STPG3, KCNG3, PRPF19, BCOR, CEP72, CHD8, PUM2, HNRNPA0, MAP3K1, ZCCHC3, PTCH1, UBE2O, HIC2, MCM3AP, LZTS2, NLGN2, PI4KA, PGGHG, IL17RD, PYGO2,
SMARCC1, FANCG, ATXN2L, CAND1, ACVR1B, ZIC3, SSBP3, ZSCAN25, CROCC, USP1, KMT2B, MKRN1, TCF3, LMNB2, CARMIL3, HDAC1, CDC25C, PELP1, MINK1, TSHZ1, ZNF503, RCCD1, HDAC7, KDM5C, HOXD10
